Organism: Schizosaccharomyces pombe
Source: PomBase single-locus phenotype annotations

Genes whose perturbation gives this phenotype (1):
- ptc4 (mitochondrial serine/threonine protein phosphatase PP2C catalytic subunit Ptc4): ptc4delta (deletion, microscopy) PMID:22139357

Phenotype: increased protein localization to nucleus during cellular response to hydrogen peroxide
A cell phenotype observed in the vegetative growth phase of the life cycle in which the localization of a protein to the nucleus is increased during a cellular response to hydrogen peroxide.
Identifier: FYPO:0004334
Synonyms: increased protein localisation to nucleus during cellular response to hydrogen peroxide; increased protein localization to nucleus during cellular response to H2O2; increased protein localization to nucleus during cellular response to hydrogen peroxide during vegetative growth
Parent terms: is a increased protein localization to nucleus during vegetative growth
